Disease: Boucher-Neuhauser syndrome
Species: Homo sapiens
Database: Rat Genome Database disease ontology annotations
Description: A syndrome characterized by spinocerebellar ataxia, hypogonadotropic hypogonadism, and chorioretinal dystrophy that has material basis in homozygous or compound heterozygous mutation in PNPLA6 on 19p13.2.
Identifier: DOID:0111265
Synonyms: ataxia-hypogonadism-choroidal dystrophy syndrome; BNHS; chorioretinal dystrophy, spinocerebellar ataxia, and hypogonadotropic hypogonadism
Parent terms: is a autosomal recessive disease; is a hypogonadism; is a syndrome; is a fundus dystrophy; is a Spinocerebellar Ataxias
Evidence codes: EXP inferred from experiment; IAGP association of genotype and phenotype

Genes annotated directly (2):
- OCRL (OCRL inositol polyphosphate-5-phosphatase): IAGP from ClinVar PMID:16381338
- PNPLA6 (patatin like domain 6, lysophospholipase): EXP from CTD; IAGP from ClinVar; IAGP from OMIM; 3 more
